Organism: Mus musculus
Source: Gene Ontology annotations
Aspect: biological process
Evidence codes: IDA direct assay; IEA electronic annotation; IMP mutant phenotype

Genes annotated directly (3):
- Aire (autoimmune regulator): involved in, IEA
- Ccr4 (C-C motif chemokine receptor 4): acts upstream of or within, IMP PMID:15809349
- Foxp3 (forkhead box P3): acts upstream of or within, IDA PMID:15809349

Further genes annotated to more specific terms (13):
Acod1 C3ar1 Cdr2 Foxj1 Havcr2 Icos Lyn Prdm16 Rorc Tgfb1 Tnfaip3 Xkr8 Zbtb46

GO term: tolerance induction
A process that directly activates any of the steps required for tolerance, a physiologic state in which the immune system does not react destructively against the components of an organism that harbors it or against antigens that are introduced to it.
Identifier: GO:0002507
Parent terms: is a immune system process; part of immune system development
Child terms with annotated genes: lymphocyte anergy (1); tolerance induction dependent upon immune response (5); central tolerance induction (2); tolerance induction to self antigen (5); T cell tolerance induction (3); natural killer cell tolerance induction (1); tolerance induction to lipopolysaccharide (2)
